Organism: Mus musculus
Source: Gene Ontology annotations
Aspect: biological process
Evidence codes: IMP mutant phenotype

Genes annotated directly (1):
- Rc3h1 (RING CCCH (C3H) domains 1): acts upstream of or within, IMP PMID:15917799

Further genes annotated to more specific terms (24):
Anxa1 Ascl2 Bcl6 Cd69 Foxp3 Hlx Il2 Il4 Il4ra Irf1 Jak3 Lgals1 Loxl3 Pf4 Rc3h2 Smad7 Socs5 Stat5a Tbx21 Tnfsf18 Tnfsf4 Zbtb7b Zc3h12a Zfp35

GO term: negative regulation of T-helper cell differentiation
Any process that stops, prevents, or reduces the frequency, rate or extent of T-helper cell differentiation.
Identifier: GO:0045623
Synonyms: down regulation of T-helper cell differentiation; down-regulation of T-helper cell differentiation; downregulation of T-helper cell differentiation
Parent terms: is a negative regulation of CD4-positive, alpha-beta T cell differentiation; is a regulation of T-helper cell differentiation; is a negative regulation of immune response
Regulates: negatively regulates T-helper cell differentiation
Child terms with annotated genes: negative regulation of T-helper 1 cell differentiation (4); negative regulation of T-helper 2 cell differentiation (7); negative regulation of T-helper 17 cell differentiation (17)
